cell maturation
Homo sapiens, miEAA, miRPathDB GO Biological process mature

microRNAs (15):
- hsa-miR-205-5p
- hsa-miR-29b-3p
- hsa-miR-145-5p
- hsa-miR-215-5p
- hsa-miR-29a-3p
- hsa-miR-138-5p
- hsa-miR-494-3p
- hsa-miR-212-3p
- hsa-miR-29c-3p
- hsa-miR-126-3p
- hsa-miR-196b-5p
- hsa-miR-222-3p
- hsa-miR-206
- hsa-miR-196a-5p
- hsa-miR-199a-5p
